# regulation of ion transport

Organism: Mus musculus
Source: miEAA, miRPathDB GO Biological process mature

microRNAs (4):
- mmu-miR-151-5p
- mmu-miR-33-5p
- mmu-miR-488-3p
- mmu-miR-669g
